GO term: plasma membrane phospholipid scrambling
Species: Rattus norvegicus
Database: Gene Ontology annotations
Description: The movement of a population of phospholipid molecules from one leaflet of the plasma membrane bilayer to the opposite leaflet, resulting in loss of lipid asymmetry and surface exposure of phosphatidylserine (PS) and phosphatidylethanolamine (PE).
Identifier: GO:0017121
Synonyms: PL scrambling
Parent terms: is a plasma membrane organization; is a phospholipid translocation
Child terms with annotated genes: calcium activated phospholipid scrambling (8); phosphatidylserine exposure on apoptotic cell surface (8); phosphatidylserine exposure on blood platelet (1)
Aspect: biological process
Evidence codes: IBA biological aspect of ancestor; IEA electronic annotation; IMP mutant phenotype; ISO sequence orthology; ISS sequence or structural similarity

Genes annotated directly (9):
- Ano6 (anoctamin 6): involved in, IEA; ISO
- P2rx7 (purinergic receptor P2X 7): involved in, ISO
- Plscr1 (phospholipid scramblase 1): involved in, IMP PMID:17712045; IEA; ISO
- Plscr3 (phospholipid scramblase 3): involved in, IEA; IBA
- Plscr5 (phospholipid scramblase family, member 5): involved in, IEA; IBA
- Serinc2 (serine incorporator 2): involved in, IEA; ISO
- Serinc3 (serine incorporator 3): involved in, ISO
- Serinc5 (serine incorporator 5): involved in, ISS; ISO
- Slc4a1 (solute carrier family 4 member 1 (Diego blood group)): acts upstream of or within, ISO

Genes annotated directly: involved in, IEA (10):
Atg9a, Atg9b, Clptm1l, Plscr1l1, Plscr2, Plscr4, Tmem41b, Tmem63b, Vdac2, Vmp1

Further genes annotated to more specific terms (12):
- Stxbp1 (syntaxin binding protein 1)
- Syt1 (synaptotagmin 1)
- Ano7 (anoctamin 7)
- Xkr6 (XK related 6)
- Xkr4 (XK related 4)
- Ano3 (anoctamin 3)
- Trpc5 (transient receptor potential cation channel, subfamily C, member 5)
- Xkr9 (XK related 9)
- Xkr8 (XK related 8)
- Ano9 (anoctamin 9)
- Xkr7 (XK related 7)
- Ano4 (anoctamin 4)
